5,6-Epoxy-8,11,14-eicosatrienoic acid
Homo sapiens, Harmonizome dataset HMDB Metabolites of Enzymes

Link: http://www.hmdb.ca/metabolites/HMDB02190
Set type: metabolite
Association: protein-metabolite associations by manual literature curation
Measurement: association by literature curation

Genes (25):
CYP3A43, CYP3A5, CYP2C8, CYP1B1, CYP2S1, CYP2A7, CYP2F1, CYP2J2, CYP2C19, CYP3A7, CYP2C9, CYP4B1, CYP3A4, CYP1A1, CYP2B6, CYP1A2, CYP19A1, CYP2A13, EPHX2, CYP4X1, CYP2C18, CYP2D6, CYP4Z1, CYP2A6, CYP2E1
